Transcription factor: ZNF276 (zinc finger protein 276)
Species: Homo sapiens
Database: ChEA3 tissue library, cervix
Content: genes co-expressed with the factor in samples of this tissue

Co-expressed genes (300):
KLHDC4 CDK10 DENND4B TAF1C PIEZO1 FCSK RNF123 SLC26A6 PNKP ARFGAP1 ABCB8 FAM193B MTMR9LP RHOT2 SIRT7 DGAT1 SGSH PLEKHH3 HDAC10 FASTK LIME1 ATP13A1 TMEM132A CAPN10 HCFC1
KMT5C YJU2B SGSM3 NECAB3 HDAC7 DHX34 ERCC2 SYMPK GGA1 FBXL6 ENGASE DUS1L TRAPPC14 TSPAN4 TRMT1 FHIP2B RFNG E4F1 GALNS SLC16A3 PKN3 ABCA7 FLYWCH1 PCNX3 FGFR4
MLLT6 LZTR1 RCE1 GLI4 CLDN15 NDOR1 SNAPC4 TYK2 ZDHHC8 SLC2A8 TJAP1 SLC4A2 SHARPIN EML3 CHTF18 LRRC14 ANKRD9 STK11IP PKDCC RNF207 TRAF4 TPRA1 MZF1 ADAM15 BRAT1
DHX30 FHOD1 ZFTRAF1 CBS SCRN2 HSF1 IFRD2 FBXO41 EML2 URAHP ABTB2 CAPN15 AP5Z1 KLHL17 NFKB2 ASPNAT PGP MAPK8IP3 SLC49A3 MAPK12 ICAM5 TSEN54 HIC2 TMEM161A PPFIA3
PRMT7 DXO HAGHL SCAP N4BP3 MOGS HIP1R ULK3 GIGYF1 DAZAP1 EPOR MYL5 PNPLA6 DCAF15 TRIM65 GPT LENG8 ATG4B PRSS53 TUBGCP6 CC2D1A RELT RABL6 TEPSIN SKIC2
MCRIP2 TONSL SLC26A11 NAPRT UNK ATXN7L2 RAB26 TMEM259 UBALD1 WDR90 ANKRD23 TRABD DECR2 TMEM94 VARS1 CBX2 TEDC2 CTU2 TMC6 KIFC2 NT5C EME2 ZNF598 CASKIN2 BRD2
CYBC1 NOTUM REPIN1 KIF18B CPSF1 SSBP4 LMF2 HYAL1 PAXX HGS BAHCC1 CLUH ZBTB48 INPP5E ABHD17A FBF1 BRICD5 PIGQ MIIP GTPBP1 NAGLU CYP2D7 ASPSCR1 TMEM184A PIM3
RHPN1 TAFAZZIN ADGRL1 B4GALNT4 DMPK ADM5 ZC3H3 SLC12A9 NPDC1 PISD CARS2 CORO7 ADAMTSL5 TBL3 GMPPB ZNF687 CACTIN MAFG RHBDL1 DPP7 RRP1 AGER ANKS3 ZFPM1 FUT7
PGS1 ZGLP1 ESPNP NAA80 NPHP4 PLEKHG4 TRMT2A ESRP2 GPS1 SBF1 POLRMT SPPL2B ZNF76 PRAP1 USP19 ADCK5 MAPK11 TELO2 DUS3L AP5B1 BRSK2 SLC39A13 AMDHD2 REXO1 DRC4
BRPF1 TIMM44 RECQL4 UAP1L1 PRSS56 TMEM150A HYAL2 WASH6P FANCA FAAP100 TRIM47 YIF1B SLC33A2 ABCA2 DNM2 ANKRD13B WDR4 TRMT61A PPT2 MAU2 NAT9 DUSP8 BCAR1 RGL3 ATG4D
FASTKD4 YDJC METRN SLC25A10 GPAA1 ZNF692 TROAP MRPL38 SIPA1 NDUFA11 GSE1 TRIM11 DGKQ PPP1R16A TLE3 DOT1L TMEM115 PNPLA2 SBNO2 GFUS CD151 ANAPC2 PKMYT1 PEX11G AUP1
SCRIB CIMAP1B UNC119 MAP3K10 LRRC45 ZNF335 SLC29A2 HSF4 BBC3 SEMA3B ABHD8 MGAT5B ZNF646 RNASEH2C MAN2C1 PIDD1 AGAP3 COQ8B LRFN4 IL17RC CPSF4 ZNF707 NTN3 CYP2D8P SREBF1
